# stem cell proliferation

Organism: Sus scrofa
Source: Gene Ontology annotations
Aspect: biological process
Evidence codes: IEA electronic annotation

The multiplication or reproduction of stem cells, resulting in the expansion of a stem cell population. A stem cell is a cell that retains the ability to divide and proliferate throughout life to provide progenitor cells that can differentiate into specialized cells.

Genes annotated directly: involved in, IEA (6):
- CD34 (CD34 molecule)
- NES (nestin)
- RNF43 (ring finger protein 43)
- TRIM71 (tripartite motif containing 71)
- WNT3 (Wnt family member 3)
- ZNRF3 (zinc and ring finger 3)

Further genes annotated to more specific terms (10):
ANG, ARIH2, ETV6, SCRG1, SFRP2, SIX2, WNT10B, WNT2B, WNT5A, YTHDF2

Identifier: GO:0072089
Parent terms: is a cell population proliferation
Child terms with annotated genes: hematopoietic stem cell proliferation (9); mesenchymal stem cell proliferation (2)
